# Abnormal retinal pigmentation

Organism: Homo sapiens
Source: Human Phenotype Ontology gene annotations

Any deviation from the normal pigmentation of the retina.

Genes with this phenotype in their diseases (236):
- RNF216: Cerebellar ataxia-hypogonadism syndrome (ORPHA:1173, very frequent)
- EFEMP1: Autosomal dominant drusen (ORPHA:75376, frequent)
- MC1R: Oculocutaneous albinism type 2 (ORPHA:79432, frequent)
- FSCN2: Retinitis pigmentosa (ORPHA:791, very frequent)
- CRX: Leber congenital amaurosis (ORPHA:65, very frequent); Retinitis pigmentosa (ORPHA:791, very frequent); Cone rod dystrophy (ORPHA:1872, very frequent)
- LCA5 (lebercilin LCA5): Leber congenital amaurosis (ORPHA:65, very frequent); Severe early-childhood-onset retinal dystrophy (ORPHA:364055, frequent)
- ERCC6: COFS syndrome (ORPHA:1466, occasional)
- AKT1: Proteus syndrome (ORPHA:744, occasional)
- CEP290: Leber congenital amaurosis (ORPHA:65, very frequent); Senior-Loken syndrome (ORPHA:3156, very frequent)
- COX7B: Microphthalmia with linear skin defects syndrome (ORPHA:2556, frequent)
- IDS: mucopolysaccharidosis type 2 (OMIM:309900)
- COQ8B: Retinitis pigmentosa (ORPHA:791, very frequent)
- KIAA0753: Jeune syndrome (ORPHA:474, occasional)
- OFD1: Retinitis pigmentosa (ORPHA:791, very frequent)
- AIPL1: Leber congenital amaurosis (ORPHA:65, very frequent); Cone rod dystrophy (ORPHA:1872, very frequent)
- PEX3: Neonatal adrenoleukodystrophy (ORPHA:44, frequent)
- RAB3GAP1: Micro syndrome (ORPHA:2510, frequent)
- PDE6A: Retinitis pigmentosa (ORPHA:791, very frequent)
- RMRP: Cartilage-hair hypoplasia (ORPHA:175, very frequent)
- CHM: Choroideremia (ORPHA:180, very frequent)
- NPHP1: Senior-Loken syndrome (ORPHA:3156, very frequent)
- PEX13 (peroxisomal biogenesis factor 13): Neonatal adrenoleukodystrophy (ORPHA:44, frequent)
- TMEM216: Retinitis pigmentosa (ORPHA:791, very frequent)
- IDH3A (isocitrate dehydrogenase (NAD(+)) 3 catalytic subunit alpha): Retinitis pigmentosa (ORPHA:791, very frequent)
- VPS33A (VPS33A core subunit of CORVET and HOPS complexes): Mucopolysaccharidosis-like syndrome with congenital heart defects and hematopoietic disorders (ORPHA:505248, occasional)
- KLHL7: Retinitis pigmentosa (ORPHA:791, very frequent)
- RAB3GAP2: Micro syndrome (ORPHA:2510, frequent)
- CEP164: Senior-Loken syndrome (ORPHA:3156, very frequent)
- ELMO2: Ramon syndrome (ORPHA:3019, frequent)
- RPE65: Leber congenital amaurosis (ORPHA:65, very frequent); Retinitis pigmentosa (ORPHA:791, very frequent); Severe early-childhood-onset retinal dystrophy (ORPHA:364055, frequent)
- TUB: Retinitis pigmentosa (ORPHA:791, very frequent)
- TTC8: Retinitis pigmentosa (ORPHA:791, very frequent)
- CDHR1: Retinitis pigmentosa (ORPHA:791, very frequent); Cone rod dystrophy (ORPHA:1872, very frequent)
- CNGA3: Cone rod dystrophy (ORPHA:1872, very frequent)
- INVS: Senior-Loken syndrome (ORPHA:3156, very frequent)
- HKDC1: Retinitis pigmentosa (ORPHA:791, very frequent)
- CP: Aceruloplasminemia (ORPHA:48818, frequent)
- CBS: Homocystinuria due to cystathionine beta-synthase deficiency (ORPHA:394, occasional)
- NDUFB11 (NADH:ubiquinone oxidoreductase subunit B11): Microphthalmia with linear skin defects syndrome (ORPHA:2556, frequent)
- PEX1: Neonatal adrenoleukodystrophy (ORPHA:44, frequent)
- IMPG2: Retinitis pigmentosa (ORPHA:791, very frequent)
- CLDN19: Primary hypomagnesemia with hypercalciuria and nephrocalcinosis with severe ocular involvement (ORPHA:2196, very frequent)
- ERCC2: COFS syndrome (ORPHA:1466, occasional)
- TBC1D20: Micro syndrome (ORPHA:2510, frequent)
- PRSS56 (serine protease 56): Isolated complete colobomatous microphthalmia (ORPHA:35612, occasional)
- EYS: Retinitis pigmentosa (ORPHA:791, very frequent)
- PEX7: Adult Refsum disease (ORPHA:773, very frequent)
- PEX5: Neonatal adrenoleukodystrophy (ORPHA:44, frequent)
- TUBGCP6: Autosomal recessive chorioretinopathy-microcephaly syndrome (ORPHA:2518, very frequent); microcephaly and chorioretinopathy 1 (OMIM:251270)
- PEX14: Neonatal adrenoleukodystrophy (ORPHA:44, frequent)
- CTNNB1 (catenin beta 1): Desmoid tumor (ORPHA:873, frequent)
- CFH: Autosomal dominant drusen (ORPHA:75376, frequent)
- PRPF3: Retinitis pigmentosa (ORPHA:791, very frequent)
- CNGA1: Retinitis pigmentosa (ORPHA:791, very frequent)
- PDE6C: Progressive cone dystrophy (ORPHA:1871, very frequent)
- TUBB4B: Leber congenital amaurosis (ORPHA:65, very frequent)
- WDR19: Jeune syndrome (ORPHA:474, occasional); Senior-Loken syndrome (ORPHA:3156, very frequent)
- RBP3: Retinitis pigmentosa (ORPHA:791, very frequent)
- FAM161A: Retinitis pigmentosa (ORPHA:791, very frequent)
- RLBP1: Retinitis pigmentosa (ORPHA:791, very frequent)
- SNRNP200: Retinitis pigmentosa (ORPHA:791, very frequent)
- PEX26: Neonatal adrenoleukodystrophy (ORPHA:44, frequent)
- CFAP20: Retinitis pigmentosa (ORPHA:791, very frequent)
- FLNB (filamin B): spondylocarpotarsal synostosis syndrome (OMIM:272460, very rare)
- BEST1: Retinitis pigmentosa (ORPHA:791, very frequent); Isolated complete colobomatous microphthalmia (ORPHA:35612, occasional)
- CNGB1: Retinitis pigmentosa (ORPHA:791, very frequent)
- RNU6-8: Retinitis pigmentosa (ORPHA:791, very frequent)
- POMGNT1: Retinitis pigmentosa (ORPHA:791, very frequent)
- PNPLA6: Cerebellar ataxia-hypogonadism syndrome (ORPHA:1173, very frequent)
- IFT172: Jeune syndrome (ORPHA:474, occasional); Retinitis pigmentosa (ORPHA:791, very frequent)
- RP1L1 (RP1 like 1): Retinitis pigmentosa (ORPHA:791, very frequent)
- SOX10 (SRY-box transcription factor 10): Waardenburg-Shah syndrome (ORPHA:897, occasional)
- RNU6-2: Retinitis pigmentosa (ORPHA:791, very frequent)
- LRAT: Leber congenital amaurosis (ORPHA:65, very frequent); Retinitis pigmentosa (ORPHA:791, very frequent); Severe early-childhood-onset retinal dystrophy (ORPHA:364055, frequent)
- ROM1: Retinitis pigmentosa (ORPHA:791, very frequent)
- PCARE: Retinitis pigmentosa (ORPHA:791, very frequent)
- RAB18: Micro syndrome (ORPHA:2510, frequent)
- RGR: Retinitis pigmentosa (ORPHA:791, very frequent)
- PDE6G (phosphodiesterase 6G): Retinitis pigmentosa (ORPHA:791, very frequent)
- DYNC2I1: Jeune syndrome (ORPHA:474, occasional)
- ERCC1: COFS syndrome (ORPHA:1466, occasional)
- RD3: Leber congenital amaurosis (ORPHA:65, very frequent)
- RP9: Retinitis pigmentosa (ORPHA:791, very frequent)
- MERTK: Retinitis pigmentosa (ORPHA:791, very frequent)
- SOX2: Isolated complete colobomatous microphthalmia (ORPHA:35612, occasional)
- RP2: Retinitis pigmentosa (ORPHA:791, very frequent)
- IFT88: Retinitis pigmentosa (ORPHA:791, very frequent)
- MORC2: Autosomal dominant Charcot-Marie-Tooth disease type 2Z (ORPHA:466768, occasional)
- SEMA4A: Retinitis pigmentosa (ORPHA:791, very frequent); Cone rod dystrophy (ORPHA:1872, very frequent)
- APC: Desmoid tumor (ORPHA:873, frequent)
- TYR: Oculocutaneous albinism type 1B (ORPHA:79434, very frequent)
- MFRP: Isolated complete colobomatous microphthalmia (ORPHA:35612, occasional)
- SDCCAG8: Senior-Loken syndrome (ORPHA:3156, very frequent)
- DHX38: Retinitis pigmentosa (ORPHA:791, very frequent)
- EDNRB: Waardenburg-Shah syndrome (ORPHA:897, occasional)
- AHR: Retinitis pigmentosa (ORPHA:791, very frequent)
- RNU6-9: Retinitis pigmentosa (ORPHA:791, very frequent)
- RIMS1: Cone rod dystrophy (ORPHA:1872, very frequent)
- OPN1LW: Cone rod dystrophy (ORPHA:1872, very frequent); Blue cone monochromatism (ORPHA:16, occasional)
- TLCD3B: Cone rod dystrophy (ORPHA:1872, very frequent)
- ZNF408: Retinitis pigmentosa (ORPHA:791, very frequent)
- WRN: Werner syndrome (ORPHA:902, frequent)
- RNU6-1: Retinitis pigmentosa (ORPHA:791, very frequent)
- PEX6: Neonatal adrenoleukodystrophy (ORPHA:44, frequent)
- CC2D2A: Retinitis pigmentosa (ORPHA:791, very frequent)
- MCOLN1: Mucolipidosis type IV (ORPHA:578, occasional)
- GNAT2: Progressive cone dystrophy (ORPHA:1871, very frequent)
- CEP120 (centrosomal protein 120): Jeune syndrome (ORPHA:474, occasional)
- SAXO6 (stabilizer of axonemal microtubules 6): Retinitis pigmentosa (ORPHA:791, very frequent)
- BBS2: Retinitis pigmentosa (ORPHA:791, very frequent)
- AHI1: Retinitis pigmentosa (ORPHA:791, very frequent)
- USH2A: Retinitis pigmentosa (ORPHA:791, very frequent)
- MTTP: Abetalipoproteinemia (ORPHA:14, frequent)
- IMPDH1: Leber congenital amaurosis (ORPHA:65, very frequent); Retinitis pigmentosa (ORPHA:791, very frequent)
- NPHP4: Senior-Loken syndrome (ORPHA:3156, very frequent)
- MAK: Retinitis pigmentosa (ORPHA:791, very frequent)
- KIF11: Microcephaly-chorioretinopathy-lymphedema syndrome (ORPHA:2526, frequent)
- PEX10: Neonatal adrenoleukodystrophy (ORPHA:44, frequent)
- RPGRIP1: Leber congenital amaurosis (ORPHA:65, very frequent); Cone rod dystrophy (ORPHA:1872, very frequent)
- PRPH2: Leber congenital amaurosis (ORPHA:65, very frequent); Retinitis pigmentosa (ORPHA:791, very frequent); Severe early-childhood-onset retinal dystrophy (ORPHA:364055, frequent); 1 more
- TNFRSF11A (TNF receptor superfamily member 11a): Juvenile Paget disease (ORPHA:2801, frequent)
- NPHP3: Senior-Loken syndrome (ORPHA:3156, very frequent)
- PLK4: Autosomal recessive chorioretinopathy-microcephaly syndrome (ORPHA:2518, very frequent)
- LMNA (lamin A/C): Atypical Werner syndrome (ORPHA:79474, very frequent)
- KCNJ13: Leber congenital amaurosis (ORPHA:65, very frequent); Severe early-childhood-onset retinal dystrophy (ORPHA:364055, frequent)
- PEX12: Neonatal adrenoleukodystrophy (ORPHA:44, frequent)
- ERCC5: COFS syndrome (ORPHA:1466, occasional)
- CDH3: EEM syndrome (ORPHA:1897, very frequent)
- PIEZO2: arthrogryposis- oculomotor limitation-electroretinal anomalies syndrome (OMIM:108145)
- IDH3B: Retinitis pigmentosa (ORPHA:791, very frequent)
- PRPF4: Retinitis pigmentosa (ORPHA:791, very frequent)
- SLC12A6: Corpus callosum agenesis-neuronopathy syndrome (ORPHA:1496, occasional)
- TMEM98: Isolated complete colobomatous microphthalmia (ORPHA:35612, occasional)
- PRPF31: Retinitis pigmentosa (ORPHA:791, very frequent)
- AGBL5: Retinitis pigmentosa (ORPHA:791, very frequent)
- TOPORS: Retinitis pigmentosa (ORPHA:791, very frequent)
- ARL2BP: Retinitis pigmentosa (ORPHA:791, very frequent)
- NRL: Retinitis pigmentosa (ORPHA:791, very frequent)
- PEX16 (peroxisomal biogenesis factor 16): Neonatal adrenoleukodystrophy (ORPHA:44, frequent)
- GDF6: Leber congenital amaurosis (ORPHA:65, very frequent)
- EPG5: Vici syndrome (ORPHA:1493, very frequent)
- IQCB1: Leber congenital amaurosis (ORPHA:65, very frequent); Senior-Loken syndrome (ORPHA:3156, very frequent)
- CNGB3: Progressive cone dystrophy (ORPHA:1871, very frequent)
- IFT80: Jeune syndrome (ORPHA:474, occasional)
- HADHA: Long chain 3-hydroxyacyl-CoA dehydrogenase deficiency (ORPHA:5, occasional)
- HGSNAT: Retinitis pigmentosa (ORPHA:791, very frequent)
- IMPG1: Retinitis pigmentosa (ORPHA:791, very frequent)
- OCA2: Oculocutaneous albinism type 2 (ORPHA:79432, frequent)
- SAG: Retinitis pigmentosa (ORPHA:791, very frequent)
- GUCA1A: Cone rod dystrophy (ORPHA:1872, very frequent); Progressive cone dystrophy (ORPHA:1871, very frequent)
- TTC21B: Jeune syndrome (ORPHA:474, occasional)
- TAF2: Microcephaly-thin corpus callosum-intellectual disability syndrome (ORPHA:397951, occasional)
- RPGR: Retinitis pigmentosa (ORPHA:791, very frequent); Cone rod dystrophy (ORPHA:1872, very frequent)
- OPN1MW: Cone rod dystrophy (ORPHA:1872, very frequent); Blue cone monochromatism (ORPHA:16, occasional)
- ARL3: Retinitis pigmentosa (ORPHA:791, very frequent)
- NMNAT1 (nicotinamide nucleotide adenylyltransferase 1): Leber congenital amaurosis (ORPHA:65, very frequent); Cone rod dystrophy (ORPHA:1872, very frequent)
- RHO: Retinitis pigmentosa (ORPHA:791, very frequent)
- TUBGCP4: Autosomal recessive chorioretinopathy-microcephaly syndrome (ORPHA:2518, very frequent)
- UBAP1L: Cone rod dystrophy (ORPHA:1872, very frequent)
- IFT140: Jeune syndrome (ORPHA:474, occasional); Leber congenital amaurosis (ORPHA:65, very frequent); Retinitis pigmentosa (ORPHA:791, very frequent)
- PAX6: Morning glory disc anomaly (ORPHA:35737, very frequent)
- SLC45A2: Oculocutaneous albinism type 4 (ORPHA:79435, very frequent)
- SUMF1: Multiple sulfatase deficiency (ORPHA:585, frequent)
- CERKL (CERK like autophagy regulator): Retinitis pigmentosa (ORPHA:791, very frequent)
- MITF: Waardenburg-Shah syndrome (ORPHA:897, occasional)
- IFT54 (intraflagellar transport 54): Senior-Loken syndrome (ORPHA:3156, very frequent)
- UNC119 (unc-119 lipid binding chaperone): Cone rod dystrophy (ORPHA:1872, very frequent)
- HCCS: Microphthalmia with linear skin defects syndrome (ORPHA:2556, frequent)
- LYST: Chédiak-Higashi syndrome (ORPHA:167, frequent)
- ZNF513: Retinitis pigmentosa (ORPHA:791, very frequent)
- GUCY2D (guanylate cyclase 2D, retinal): Leber congenital amaurosis (ORPHA:65, very frequent); Cone rod dystrophy (ORPHA:1872, very frequent)
- SCAPER (S-phase cyclin A associated protein in the ER): Retinitis pigmentosa (ORPHA:791, very frequent)
- RAX2: Cone rod dystrophy (ORPHA:1872, very frequent)
- TTLL5: Cone rod dystrophy (ORPHA:1872, very frequent)
- CABP4: Leber congenital amaurosis (ORPHA:65, very frequent); Severe early-childhood-onset retinal dystrophy (ORPHA:364055, frequent)
- CFAP418: Retinitis pigmentosa (ORPHA:791, very frequent); Cone rod dystrophy (ORPHA:1872, very frequent)
- IFT43 (intraflagellar transport 43): Retinitis pigmentosa (ORPHA:791, very frequent)
- PEX2 (peroxisomal biogenesis factor 2): Neonatal adrenoleukodystrophy (ORPHA:44, frequent)
- CRB1: Leber congenital amaurosis (ORPHA:65, very frequent); Retinitis pigmentosa (ORPHA:791, very frequent); Isolated complete colobomatous microphthalmia (ORPHA:35612, occasional)
- RAB28: Cone rod dystrophy (ORPHA:1872, very frequent)
- PDE6B: Retinitis pigmentosa (ORPHA:791, very frequent)
- SIX6: Isolated complete colobomatous microphthalmia (ORPHA:35612, occasional)
- GUCA1B: Retinitis pigmentosa (ORPHA:791, very frequent)
- NR2E3: Retinitis pigmentosa (ORPHA:791, very frequent)
- PRPF8: Retinitis pigmentosa (ORPHA:791, very frequent)
- PRCD: Retinitis pigmentosa (ORPHA:791, very frequent)
- DYNC2H1: Jeune syndrome (ORPHA:474, occasional)
- RNU4-2: Retinitis pigmentosa (ORPHA:791, very frequent)
- PCYT1A: Leber congenital amaurosis (ORPHA:65, very frequent); Spondylometaphyseal dysplasia-cone-rod dystrophy syndrome (ORPHA:85167, very frequent)
- RPS6KA3: Coffin-Lowry syndrome (ORPHA:192, occasional)
- DRAM2: Cone rod dystrophy (ORPHA:1872, very frequent)
- RAX: Isolated complete colobomatous microphthalmia (ORPHA:35612, occasional)
- FSD1L: Retinitis pigmentosa (ORPHA:791, very frequent); Cone rod dystrophy (ORPHA:1872, very frequent)
- TTPA: Ataxia with vitamin E deficiency (ORPHA:96, occasional)
- RP1: Retinitis pigmentosa (ORPHA:791, very frequent)
- NEK2: Retinitis pigmentosa (ORPHA:791, very frequent)
- KIAA1549: Retinitis pigmentosa (ORPHA:791, very frequent)
- KIZ: Retinitis pigmentosa (ORPHA:791, very frequent)
- RNU4ATAC: Lowry-Wood syndrome (ORPHA:1824, frequent)
- PRPF6: Retinitis pigmentosa (ORPHA:791, very frequent)
- EDN3: Waardenburg-Shah syndrome (ORPHA:897, occasional)
- PEX11B: Neonatal adrenoleukodystrophy (ORPHA:44, frequent)
- CACNA2D4: Cone rod dystrophy (ORPHA:1872, very frequent)
- PEPD: Prolidase deficiency (ORPHA:742, frequent)
- ARHGEF18: Retinitis pigmentosa (ORPHA:791, very frequent)
- DHDDS: Retinitis pigmentosa (ORPHA:791, very frequent)
- ARL6: Retinitis pigmentosa (ORPHA:791, very frequent)
- VPS13B: Cohen syndrome (ORPHA:193, occasional)
- MFSD8: Cone rod dystrophy (ORPHA:1872, very frequent)
- REEP6: Retinitis pigmentosa (ORPHA:791, very frequent)
- PEX19: Neonatal adrenoleukodystrophy (ORPHA:44, frequent)
- CACNA1F: Cone rod dystrophy (ORPHA:1872, very frequent)
- CLRN1: Retinitis pigmentosa (ORPHA:791, very frequent)
- ADAM9: Cone rod dystrophy (ORPHA:1872, very frequent)
- PROM1: Retinitis pigmentosa (ORPHA:791, very frequent); Cone rod dystrophy (ORPHA:1872, very frequent)
- PHYH (phytanoyl-CoA 2-hydroxylase): Adult Refsum disease (ORPHA:773, very frequent)
- ABCA4: Retinitis pigmentosa (ORPHA:791, very frequent); Cone rod dystrophy (ORPHA:1872, very frequent)
- CNNM4: Jalili syndrome (ORPHA:1873, very frequent)
- SLC7A14: Retinitis pigmentosa (ORPHA:791, very frequent)
- DYNC2I2 (dynein 2 intermediate chain 2): Jeune syndrome (ORPHA:474, occasional)
- PITPNM3: Cone rod dystrophy (ORPHA:1872, very frequent)
- BBS1: Retinitis pigmentosa (ORPHA:791, very frequent)
- DYNC2LI1: Jeune syndrome (ORPHA:474, occasional)
- USP45: Leber congenital amaurosis (ORPHA:65, very frequent)
- CFI: Autosomal dominant drusen (ORPHA:75376, frequent)
- RDH12: Leber congenital amaurosis (ORPHA:65, very frequent); Retinitis pigmentosa (ORPHA:791, very frequent)
- ATF6: Cone rod dystrophy (ORPHA:1872, very frequent)
- POC1B: Cone rod dystrophy (ORPHA:1872, very frequent)
- TULP1: Leber congenital amaurosis (ORPHA:65, very frequent); Retinitis pigmentosa (ORPHA:791, very frequent)
- CA4: Retinitis pigmentosa (ORPHA:791, very frequent)
- ALMS1: Leber congenital amaurosis (ORPHA:65, very frequent); Severe early-childhood-onset retinal dystrophy (ORPHA:364055, frequent)
- TNFRSF11B: Juvenile Paget disease (ORPHA:2801, frequent)
- OTX2: Leber congenital amaurosis (ORPHA:65, very frequent); Severe early-childhood-onset retinal dystrophy (ORPHA:364055, frequent); Isolated complete colobomatous microphthalmia (ORPHA:35612, occasional)
- SPATA7: Leber congenital amaurosis (ORPHA:65, very frequent); Retinitis pigmentosa (ORPHA:791, very frequent); Severe early-childhood-onset retinal dystrophy (ORPHA:364055, frequent)
- CFAP410: Cone rod dystrophy (ORPHA:1872, very frequent)
- ALDH1A3: Isolated complete colobomatous microphthalmia (ORPHA:35612, occasional)

Further genes annotated to more specific terms (110):
- MT-ND4 (mitochondrially encoded NADH dehydrogenase 4)
- COX8A (cytochrome c oxidase subunit 8A)
- MT-ND3 (mitochondrially encoded NADH dehydrogenase 3)
- MED12 (mediator complex subunit 12)
- PDE6H (phosphodiesterase 6H)
- ZFYVE26 (zinc finger FYVE-type containing 26)
- MT-ND1 (mitochondrially encoded NADH dehydrogenase 1)
- FASTKD2 (FASTK mitochondrial RNA regulator 2)
- CLN3 (CLN3 lysosomal/endosomal transmembrane protein, battenin)
- TACO1 (translational activator of cytochrome c oxidase I)
- GMPPB (GDP-mannose pyrophosphorylase B)
- RRM2B (ribonucleotide reductase regulatory TP53 inducible subunit M2B)
- TBC1D32 (TBC1 domain family member 32)
- MT-ND2 (mitochondrially encoded NADH dehydrogenase 2)
- VPS41 (VPS41 subunit of HOPS complex)
- IDH3G (isocitrate dehydrogenase (NAD(+)) 3 non-catalytic subunit gamma)
- SDHD (succinate dehydrogenase complex subunit D)
- POMT1 (protein O-mannosyltransferase 1)
- TWNK (twinkle mtDNA helicase)
- HK1 (hexokinase 1)
- MT-TS2 (mitochondrially encoded tRNA serine 2 (AGU/C))
- TRNT1 (tRNA nucleotidyl transferase 1)
- AIRE (autoimmune regulator)
- PANK2 (pantothenate kinase 2)
- MT-TF (mitochondrially encoded tRNA phenylalanine)
- MT-TV (mitochondrially encoded tRNA valine)
- GRM6 (glutamate metabotropic receptor 6)
- TRIM37 (tripartite motif containing 37)
- ELOVL4 (ELOVL fatty acid elongase 4)
- ERCC4 (ERCC excision repair 4, endonuclease catalytic subunit)
- TIMP3 (TIMP metallopeptidase inhibitor 3)
- FKRP (fukutin related protein)
- MT-ND6 (mitochondrially encoded NADH dehydrogenase 6)
- VCAN (versican)
- CCDC28B (coiled-coil domain containing 28B)
- ALDH3A2 (aldehyde dehydrogenase 3 family member A2)
- NCAPG2 (non-SMC condensin II complex subunit G2)
- ISCA1 (iron-sulfur cluster assembly 1)
- POLG (DNA polymerase gamma, catalytic subunit)
- SELENOI (selenoprotein I)
- MT-TS1 (mitochondrially encoded tRNA serine 1 (UCN))
- WFS1 (wolframin ER transmembrane glycoprotein)
- COA8 (cytochrome c oxidase assembly factor 8)
- MT-CO2 (mitochondrially encoded cytochrome c oxidase II)
- ARL13B (ARF like GTPase 13B)
- MT-TN (mitochondrially encoded tRNA asparagine)
- MT-TL1 (mitochondrially encoded tRNA leucine 1 (UUA/G))
- SLC6A6 (solute carrier family 6 member 6)
- JAG1 (jagged canonical Notch ligand 1)
- CAV1 (caveolin 1)
- MMACHC (metabolism of cobalamin associated C)
- HADHB (hydroxyacyl-CoA dehydrogenase trifunctional multienzyme complex subunit beta)
- CLCC1 (chloride channel CLIC like 1)
- NGLY1 (N-glycanase 1)
- GSS (glutathione synthetase)
- BBS5 (Bardet-Biedl syndrome 5)
- CLCN3 (Cl-/H+ antiporter 3)
- SCO1 (synthesis of cytochrome C oxidase 1)
- MECR (mitochondrial trans-2-enoyl-CoA reductase)
- NOTCH2NLC (notch 2 N-terminal like C)
- LZTFL1 (leucine zipper transcription factor like 1)
- IFT52 (intraflagellar transport 52)
- LAMB2 (laminin subunit beta 2)
- PUS1 (pseudouridine synthase 1)
- MT-TW (mitochondrially encoded tRNA tryptophan)
- FLVCR1 (FLVCR choline and heme transporter 1)
- SDHAF1 (succinate dehydrogenase complex assembly factor 1)
- NDUFAF1 (NADH:ubiquinone oxidoreductase complex assembly factor 1)
- MSTO1 (misato mitochondrial distribution and morphology regulator 1)
- COX15 (cytochrome c oxidase assembly factor COX15)
- ERCC3 (ERCC excision repair 3, TFIIH core complex helicase subunit)
- MKS1 (MKS transition zone complex subunit 1)
- NBN (nibrin)
- HADH (hydroxyacyl-CoA dehydrogenase)
- MT-ATP8 (mitochondrially encoded ATP synthase 8)
- ACOX1 (acyl-CoA oxidase 1)
- MT-ATP6 (mitochondrially encoded ATP synthase 6)
- MKKS (MKKS centrosomal shuttling protein)
- LARGE1 (LARGE xylosyl- and glucuronyltransferase 1)
- RNASEH1 (ribonuclease H1)
- ALDH6A1 (aldehyde dehydrogenase 6 family member A1)
- MT-TK (mitochondrially encoded tRNA lysine)
- SURF1 (SURF1 cytochrome c oxidase assembly factor)
- PISD (phosphatidylserine decarboxylase)
- SDHB (succinate dehydrogenase complex iron sulfur subunit B)
- COX6B1 (cytochrome c oxidase subunit 6B1)
- SDHA (succinate dehydrogenase complex flavoprotein subunit A)
- MT-CO3 (mitochondrially encoded cytochrome c oxidase III)
- FDXR (ferredoxin reductase)
- COX10 (cytochrome c oxidase assembly factor heme A:farnesyltransferase COX10)
- PRDX1 (peroxiredoxin 1)
- BBS9 (Bardet-Biedl syndrome 9)
- MT-TH (mitochondrially encoded tRNA histidine)
- POMT2 (protein O-mannosyltransferase 2)
- MT-TQ (mitochondrially encoded tRNA glutamine)
- MT-ND5 (mitochondrially encoded NADH dehydrogenase 5)
- ARSG (arylsulfatase G)
- GPR143 (G protein-coupled receptor 143)
- ATXN7 (ataxin 7)
- POLR3A (RNA polymerase III subunit A)
- SCO2 (synthesis of cytochrome C oxidase 2)
- MT-CO1 (mitochondrially encoded cytochrome c oxidase I)
- CTNS (cystinosin, lysosomal cystine transporter)
- MPV17 (mitochondrial inner membrane protein MPV17)
- CYP4V2 (cytochrome P450 family 4 subfamily V member 2)
- DHX16 (DEAH-box helicase 16)
- ERCC8 (ERCC excision repair 8, CSA ubiquitin ligase complex subunit)
- AMACR (alpha-methylacyl-CoA racemase)
- RDH11 (retinol dehydrogenase 11)
- RDH5 (retinol dehydrogenase 5)

Identifier: HP:0007703
Synonyms: Abnormality of retinal pigment epithelium; Abnormality of retinal pigmentation; Abnormality of RPE; Retinal pigmentary anomaly
Parent terms: is a Abnormal retinal morphology
Child terms with annotated genes: Pigmentary retinopathy (239); Retinal pigment epithelial mottling (53); Nummular pigmentation of the retina (5)
